microRNA set: CAB39L
Species: Homo sapiens
Database: miEAA, NPInter mature

microRNAs (11):
- hsa-miR-1248
- hsa-miR-144-3p
- hsa-miR-16-1-3p
- hsa-miR-205-3p
- hsa-miR-300
- hsa-miR-3138
- hsa-miR-369-3p
- hsa-miR-381-3p
- hsa-miR-515-3p
- hsa-miR-519e-3p
- hsa-miR-655-3p
